Organism: Rattus norvegicus
Source: miEAA, GO Annotations indirect mature

microRNAs (1):
- rno-miR-127-3p

microRNA set: negative regulation of isotype switching to IgE isotypes (GO:0048294)
